Set: EW-1
Species: Homo sapiens
Database: Harmonizome dataset COSMIC Cell Line Gene CNV Profiles
Set type: cell line
Association: gene-cell line associations by copy number variation of gene across cell lines
Measurement: copy number variation by microarray

High copy number (55):
TNFRSF11B MAL2 COLEC10 CCN3 TAF2 SAMD12-AS1 DSCC1 ENPP2 DERL1 SACK1A-AS1 SACK1A ZHX2 SAMD12 MIR4663 DEPTOR C8orf76 KLHL38 RNF139 TYW2 HAS2-AS1 MTBP SNTB1 ATAD2 HAS2 NTAQ1
FBXO32 ZHX1 TATDN1 MTSS1 NDUFB9 TMEM65 ANXA13 COL14A1 FAM91A1 FER1L6-AS1 MRPL13 ZNF572 WASHC5 FER1L6 SQLE NSMCE2 TRIB1 CCDC26 LINC00861 LRATD2 PCAT1 MIR1206 MIR1205 MIR1207 MIR1208
LINC02912 CCAT1 POU5F1B MIR1204 PVT1

Low copy number (1):
- BTNL3 (butyrophilin like 3)
